Transcription factor: ZNF736 (zinc finger protein 736)
Species: Homo sapiens
Database: ChEA3 tissue library, urinary
Content: genes co-expressed with the factor in samples of this tissue

Co-expressed genes (300):
ZNF780A, PUS7L, TIGD1, LIMD1, RP11-453N18.1, DDHD1, ZNF37BP, RP11-1023L17.1, B4GALNT2, ZBTB37, SZT2, ZNF37A, ZNF493, NOPCHAP1, ZNF611, POU5F2, INTU, ZNF562, FRK, ERVW-1, ZNF224, ADAM32, EFCAB3, PFN1P2, IGFL4,
ALPK1, ZNF280D, RP11-47I22.4, ZNF780B, SMG1, ZNF417, ZNF519, MCM9, RP11-705C15.2, SCART1, ZNF480, RPAP2, LCLAT1, ZNF717, FSIP2, ZNF621, ZNF81, SFT2D2, RP11-646I6.3, TPH2, EFHC1, MGA, THADA, CTD-2554C21.2, CLASP2,
GSTO2, CCDC144BP, TPM3P9, ACSF3, ZNF571, ANKRD20A19P, ZNF808, CCDC125, GOLGA2P5, CCDC169, PRDM7, BCAS3, TEX9, MON2, TTC6, POLR1HASP, ZNF585A, RP11-124L9.2, LINS1, ALG10B, FBXL4, SLC22A25, CFLAR, ALG11, PGBD2,
SHISA9, CYB5R4, GS1-124K5.2, HLA-DQA1, NXNL2, SMG1P1, ZNF670-ZNF695, ZNF333, ZNF587B, ATP9B, ZNF75D, LINC00680, ZNF107, AC073333.1, ZNF100, SPATA6L, AP002962.1, FBXO15, NHLRC2, PGAP1, KIAA1328, ASTN2, DLEU1, OMG, ZC3H11D,
KYNU, TMC2, GPATCH2L, ANGEL2, KPNA5, SMG1P3, CSPG4P12, ZNF708, ADGB, ZNF429, APOL4, ZNF546, TRIM4, ALOX12P2, TRAPPC3L, POC1B, ZSCAN30, TECRL, LCN15, SPTLC3, RNASEL, FAM241A, NF1, TPRXL, VPS13B,
ZNF471, GDAP2, ESR2, ZNF564, AL136097.1, CFAP69, BIRC6, AKR1B15, ANKMY1, CLN5, MTRFR, WASH5P, REL, CCDC83, HLA-L, FAM228B, RP1-76C18.1, PIK3C3, RP11-484L7.2, FNTA, RP11-749H20.3, SNX18P3, ODF2L, DNAJC10, ZNF529,
AL023806.1, CFAP44, GK5, ZDHHC15, RP5-1021I20.4, CAPS2, USP34, ZNF776, ZNF292, ALMS1, LCOR, L3MBTL1, INTS6, CEP192, ZNF680, ZNF33A, ZNF623, ZNF799, RABGAP1L, EFCAB6, POLR2J2, MCTP2, UGGT2, POFUT3, CCDC144A,
ZFP14, ZNF573, USP15, CCSER1, ZNF440, AVL9, SLFN12L, TMEM161B, SPICE1, RGPD5, LONP2, MIPOL1, ZNF264, SPATA31G1, ZNF460, NBPF9, ZNF321P, STK33, RP11-124L9.1, TBCK, SIDT1, ZNF470, DIP2C-AS1, AC009060.1, RP11-619A10.1,
GADL1, ICE2, UNC80, RAD51B, ZNF549, DYNAP, ZNF284, IQCF3, CECR7, ZNF44, NFX1, TAOK1, DELEC1, RP5-1063M23.3, KMT2C, CATSPERB, CRACR2A, MYLK3, CCDC122, NEDD4, GARNL3, BRAF, HACE1, LRRC37A2, HERC2P9,
TET2, ZNF200, RP11-631M21.7, CHRM5, SPG11, ZNF814, NAIP, ACSBG1, MBD5, ZFYVE26, CYB5R5, AC002543.2, ST8SIA1, VPS8, CCDC30, C4BPB, UBN2, PROX2, SRD5A1, KCNV1, SPDYE10, TEX35, PSMD10P1, RSKR, CYP46A1,
TBC1D32, FER, NPIPB4, ZBTB40, AC000367.1, WHAMMP3, ATAD2B, IPO5P1, SCAF11, ACOT11, B3GAT1, TBC1D3B, KIAA2012, REV3L, RP11-474L11.5, WDPCP, USP31, ZNF790, AMN1, BLTP1, ZNF141, PPIP5K2, ZNF254, FGF13, EML6,
VPS13D, SLC35A3, TRMT44, STK31, SPDYE16, RSRP1, MCPH1, RP11-526A4.1, NKTR, EPPIN, CTD-2311M21.2, RDH16, SHC4, TTC7B, USP6, ACTR3C, PRDM5, ZNF652, SMG1P4, GCSAML, USP33, ZNF528, C12orf60, HEATR5B, RPL3L
